GO term: regulation of skeletal muscle contraction by calcium ion signaling
Species: Sus scrofa
Database: Gene Ontology annotations
Description: Any process that modulates the frequency, rate or extent of skeletal muscle contraction by changing the calcium ion signals that trigger contraction.
Identifier: GO:0014722
Synonyms: regulation of skeletal muscle contraction by calcium ion signalling
Parent terms: is a regulation of skeletal muscle contraction; is a calcium-mediated signaling
Child terms with annotated genes: regulation of skeletal muscle contraction by regulation of release of sequestered calcium ion (1)
Aspect: biological process
Evidence codes: IBA biological aspect of ancestor

Genes annotated directly (1):
- DMPK (DM1 protein kinase): involved in, IBA

Further genes annotated to more specific terms (1):
CASQ1
